Gene list: Hypoproteinemia
Species: Homo sapiens
Database: Enrichr library DisGeNET
Set type: genes associated with a disease
Resource: https://www.disgenet.org

Genes (13):
- ARID5B (AT-rich interaction domain 5B)
- B2M (beta-2-microglobulin)
- CD55 (CD55 molecule (Cromer blood group))
- DCLRE1C (DNA cross-link repair 1C)
- LAMB2 (laminin subunit beta 2)
- MTX1 (metaxin 1)
- NPHS1 (NPHS1 adhesion molecule, nephrin)
- PRF1 (perforin 1)
- PRSS1 (serine protease 1)
- RAG1 (recombination activating 1)
- RAG2 (recombination activating 2)
- TMPRSS15 (transmembrane serine protease 15)
- UBR1 (ubiquitin protein ligase E3 component n-recognin 1)
